# MPI-CDG ORPHA:79319

Organism: Homo sapiens
Source: Enrichr library Orphanet Augmented 2021
Set type: genes associated with a disease
Resource: http://www.orphadata.org/

Genes (101):
AAAS, AARSD1, ABHD14A, ADSL, ANGEL1, APEH, ATP5MC2, BCAT2, BCS1L, CD320, COG8, COQ6, CS, DDX56, DEAF1, DHX30, DPH1, DRG2, EARS2, EIF3F, EIF3K, EIF3L, ELAC2, ELP5, ELP6,
FAHD2A, FAM162A, FASTKD4, FMC1, GALT, GATB, GPI, GRHPR, GTPBP3, HDDC3, IVD, JMJD4, KYAT1, LRRC47, MDH2, MECR, METTL17, MLST8, MMAB, MPI, MRPL10, MRPS11, MRPS16, MRPS18B, MRPS25,
MRPS27, MRPS7, NABP2, NAXE, NDUFS7, NDUFS8, NDUFV1, NFS1, NIPSNAP1, NLE1, NPRL2, NSUN5P2, NTPCR, PCCB, PIGS, PMPCA, POLR3H, POP5, PPP2R1A, PRMT7, RACK1, RITA1, RNASEH2C, RNPS1, RPAP1,
RPL32, RPL36, RPL37A, RPUSD3, SFXN1, SFXN4, SLC25A11, SLC33A2, SLC37A4, SNAP47, SNU13, STK25, TARS2, THTPA, TMEM161A, TMEM177, TMEM223, TRAP1, TRIM65, TRUB2, TUFM, TXN2, UQCC2, UQCRC2, VARS2,
VPS4A
